Organism: Bos taurus
Source: Gene Ontology annotations
Aspect: molecular function
Evidence codes: IEA electronic annotation

Genes annotated directly (1):
- SUOX: enables, IEA

GO term: sulfite oxidase activity
Catalysis of the reaction: H2O + O2 + sulfite = H2O2 + H+ + sulfate.
Identifier: GO:0008482
Synonyms: sulphite oxidase activity
Parent terms: is a oxidoreductase activity, acting on a sulfur group of donors, oxygen as acceptor
